GO term: protein-DNA complex assembly
Species: Macaca mulatta
Database: Gene Ontology annotations
Description: The aggregation, arrangement and bonding together of proteins and DNA molecules to form a protein-DNA complex.
Identifier: GO:0065004
Synonyms: DNA-protein complex assembly
Parent terms: is a protein-containing complex assembly; is a protein-DNA complex organization
Child terms with annotated genes: DNA recombinase assembly (6); nucleotide-excision repair, preincision complex assembly (1); nucleosome assembly (55); pre-replicative complex assembly (1); transcription preinitiation complex assembly (32); DNA replication preinitiation complex assembly (1); telomere-telomerase complex assembly (1)
Aspect: biological process
Evidence codes: IEA electronic annotation

Genes annotated directly (1):
- TCF4 (transcription factor 4): involved in, IEA

Further genes annotated to more specific terms (97):
A0A1D5Q9P6, A0A1D5R8H9, A0A1D5RDF2, A0A1D5RGZ7, A0A5F7ZRK6, BAZ1A, BDP1, BRCA2, BRF1, BRF2, CDC45, CDT1, CHAF1A, CHAF1B, CHRAC1, DNAJC9, ESR1, F7FNY0, F7HPQ7, F7HPQ9, GRWD1, GTF2A2, GTF2B, GTF2E1, GTF2E2,
GTF2H5, H1-0, H1-1, H1-10, H1-2, H1-3, H1-4, H1-5, H1-6, H1-8, H2AB3, H2BC1, H3-4, HMBOX1, HMGB1, HMGB2, HP1BP3, KAT6A, KAT6B, LOC115945174, LOC115945175, LOC115945177, LOC706480, MACROH2A1, MACROH2A2,
NAP1L1, NAP1L2, NAP1L3, NAP1L4, NAP1L5, NPM1, NXPE3, PADI4, POLE3, POLR1E, RAD51, RAD51C, RAD52, RSF1, SART3, SET, SHPRH, SMARCA5, SOX9, SPIDR, SPTY2D1, SWSAP1, TAF1, TAF10, TAF11,
TAF12, TAF13, TAF1B, TAF1C, TAF1L, TAF2, TAF3, TAF4, TAF5, TAF6, TAF7, TAF7L, TAF8, TBP, TSPY2, TSPY3, TSPYL1, TSPYL2, TSPYL4, TSPYL5, TSPYL6, UBTF
